Organism: Caenorhabditis elegans
Source: WormEnrichr library GO Biological Process AutoRIF
Set type: genes linked to the term through PubMed papers that mention both

Genes (10):
- cnb-1 (EF-hand domain-containing protein;Protein phosphatase 2B regulatory subunit cnb-1)
- daf-16 (Forkhead box protein O)
- daf-2 (Insulin-like receptor subunit beta;Protein kinase domain-containing protein;receptor protein-tyrosine kinase)
- daf-7 (Dauer larva development regulatory growth factor daf-7)
- egl-21 (Carboxypeptidase E)
- hif-1 (Hypoxia-inducible factor 1;PAS domain-containing protein)
- npr-1 (Neuropeptide receptor npr-1)
- tax-2 (Cyclic nucleotide-binding domain-containing protein)
- tax-4 (Cyclic nucleotide-gated channel)
- tax-6 (Serine/threonine-protein phosphatase 2B catalytic subunit)

Gene set: response to carbon dioxide (GO:0010037)
